Gene-disease associations from all sources, text mining included, DisGeNET
Organism: Homo sapiens

Chronic adenotonsillitis: FCN2
Chronic alcoholic liver disease: ACTB, CAT, CYP2E1, POTEF
Chronic allergic conjunctivitis: IL33
Chronic anal fissure: BAAT
Chronic ankle pain: ACR
Chronic anterior uveitis: IL1A, MIF
Chronic anxiety: APOE
Chronic apical abscess: TIMP4
Chronic arthropathy: COX8A, RNASE1
Chronic atrial and intestinal dysrhythmia: SGO1
Chronic autoimmune urticaria: IL1A, IL1B, STAT3, OSMR, IRF9
Chronic axonal neuropathy: B2M, HSPB1, SPTLC1, SETX, COG8
Chronic bladder pain: TAC1, FST
Chronic bullous emphysema: COPD
Chronic candidiasis: AIRE, IL17A, TLR3, NUDT11
Chronic cerebrospinal venous insufficiency: HLA-DRB1, BACE2
Chronic cholangitis: PKM, IL21R
Chronic conjunctivitis: LAMP2
Chronic depression: SLC6A4, IDO1, BDNF, REN
Chronic desquamative gingivitis: ESR1, MMP9
Chronic disease of skin: TNFRSF25, TNFSF15
Chronic disseminated candidiasis: IL4
Chronic drug abuse: NPY, RASGRF2
Chronic duodenitis: FOXP3
Chronic eczema: AHR, ICAM1, IL4, IL17A
Chronic emphysema: ACE
Chronic enterocolitis: IL10, KNG1
Chronic epididymitis: LEP
Chronic esophagitis: CDKN2A, TP53, H3P10
Chronic furunculosis: CTSC, PSEN1, IL17RA, PSENEN
Chronic gastroduodenitis: SERPINE1, SERPINB2
Chronic gingivitis: BTK, CCR5, TLR2
Chronic gouty arthritis: HLA-B, HPRT1, TNFSF11
Chronic granulomatous disease, type II: CYBB, CYTB
Chronic heart disease: CHGA, IL6, LCK, MIR29B1, MIR29B2
Chronic hepatic encephalopathy: MMP9
Chronic hepatitis C genotype 1a: IFNL3, IFNL4
Chronic hepatitis C genotype 1b: IFNA1, IFNA13, IFNB1, PAEP, IFNL3
Chronic hepatitis C genotype 2: IFNL3
Chronic hepatitis C genotype 3: APOE, IL10, IFNL3
